ZNF366 (zinc finger protein 366)
Homo sapiens, ChEA3 tissue library, upper GI

Content: genes co-expressed with the factor in samples of this tissue

Co-expressed genes (300):
CACNA2D4, TDRD10, KRTAP1-5, TMEM240, KLHL10, RP11-557C9.1, RP1-313L4.4, RP11-554L12.2, NF1P12, XXBAC-BPG181M17.5, RP11-719K4.3, OR5C1, PPIHP1, RP11-10L12.2, RP11-447H19.3, CTD-2647E9.1, MTCO1P14, BOLA3P1, GS1-44D20.1, AC114814.2, RPL14P5, UPF3AP1, SLC25A5P2, AC005740.4, AL138706.1,
RP11-613E4.5, C4orf50, RP4-593A12.1, LIPN, RP11-568G11.4, FKBP4P1, FANCD2P2, CTSLP6, TGIF2LX, VN1R46P, BRD7P4, COX7A2P2, CTA-21C21.1, RP11-29O6.2, RP11-115A14.1, TXNP6, PDSS1P1, XXBAC-B562F10.12, UBQLNL, RP11-382J24.2, MAGEA2, CTC-339O9.2, GPR156, DPRXP1, AC090505.5,
ABBA01000934.1, OR6C66P, CXCR1, MYH13, KCNK9, EIF2S2P2, SNX25P1, ALKAL2, ENTHD1, RP11-467J12.2, DUXAP4, TCEAL6, ZGLP1, HMGB1P35, MTND2P16, PHF11, RP11-680G24.4, NOS2P2, CBX3P1, SOCS5P4, CTD-2110K23.1, GOLGA2P4, LOXL4, CALM2P2, HSPE1P1,
CYCSP41, GJE1, EIF2S2P3, RP11-288K12.1, KRT8P11, AC093166.2, MC5R, RNGTTP1, RPS10P3, RP11-189G24.2, TBC1D3P5, PPP1R26P1, CYP2D7, CCIN, REM1, RP1-7G5.5, RPL31P57, HIGD1AP11, AC138028.1, QRFP, PRKRIP1, RP11-696L21.2, FAM197Y7, RPSAP18, TACR2,
FAM197Y3, SLC25A35, EEF1A1P6, HNRNPA3P11, PALMD, MTND2P5, BMP4, RP11-34P1.2, CTA-253N17.1, RLIMP2, GS1-111G14.1, OR13I1P, PRELID3A, PLEKHA4, AC007237.2, TPT1P9, TRIM48, FRG1HP, TRGV9, PI16, AC090286.2, SLC25A16, CH17-125A10.1, ZBTB9, RP11-385D13.1,
EPS8, KLF2P1, GEM, ZNF738, SDAD1, FICD, WDR64, ASB5, IGFL4, MAP2K4, FGD5, CTD-2290C23.1, RP11-824M15.3, SPRY1, STOM, LRTM3, RPL14P1, RP11-79L9.2, RP11-779O18.4, FCAR, NDUFB1P2, MTND2P11, LLPAC-136A2.1, RP11-504P24.5, TOMM20P2,
CREB3L2, LDHBP1, SETP21, RP11-395M19.1, RPL3P5, MEIOSIN, SERPINA12, SMARCE1P2, PTGES3P2, RP11-91I11.1, GPAM, PGPEP1L, TOMM22P5, COL15A1, CXCL13, OIT3, DPT, CTB-134H23.2, RPL7P34, RP4-800M22.1, ZNF793, RARS1P1, EEF1A1P33, RP3-337H4.6, TMEM192,
RP11-544O24.2, CAVIN3, HMGB1P41, RGPD4, CCNB3, RPL5P28, RASIP1, CACNA2D3, RP11-290L1.4, RTL3, GRIN2C, RPL36AP10, CHRDL2, MYH4, VPS50, ARFGAP3, MTX3, KIF25, AC093826.1, DIPK2B, RP11-428I12.1, CTD-3162L10.5, SAXO5, RPS2P45, RSPO4,
APOM, TEK, RP11-241F15.1, DPH1, RPS5P3, C18ORF21, CNTNAP3P1, TNFSF13B, FGF19, ZNF425, RP5-837I24.1, DNHD1, AC018892.9, RP11-10G12.1, MTCO3P27, PMS2P9, CERT1, TUBB4AP1, RPS27, RRM2P2, TMEM88, RP11-235D19.2, MXRA5, SLF2, VCPKMT,
SEPTIN12, AXIN2, FAM171B, SUB1P3, SPON2, RPL19P21, RP11-1094M14.1, RP11-140L24.4, RP13-347D8.7, PTGER4, BLM, GAB3, CLIC4P1, FABP4, PLEKHH2, RPS19, MKRN9P, RAB4B, SMOC2, RP11-476M19.1, SMIM11B, CCDC71L, RP11-1081K18.1, RPS4XP23, CTD-3138B18.4,
OSCAR, CD320, RP11-411B10.4, GPR84, GET1P1, FLT3LG, BGN, MTND2P17, LDB2, ZNF300, SYNGR1, LBR, IRS4, IFITM2, THRSP, TGFB2, CSPG5, ROBO4, GBP5, ALDH2, RMDN3, HMGB1P4, RNF6, KCNB2, RP11-408P14.1,
FGF23, AP000593.6, TP53INP1, DGKG, CLRN3, ABHD13, FDPSP6, UBE3AP2, SUPT20HL1, PPM1L, VEGFD, RP11-349G13.2, OR7A15P, MRPL40, GOLGA6L22, AC131056.6, AC118758.1, TRAM2, AC074290.1, NCBP2AS2, HYLS1, MPHOSPH10, SNTB2, CLEC4C, ZNF569
